ALL-SIL
Homo sapiens, Harmonizome dataset COSMIC Cell Line Gene Mutation Profiles

Human T cell leukemia established from the peripheral blood of a 17-year-old man with T cell acute lymphoblastic leukemia, T-ALL. (BRENDA Tissue and Enzyme Source Ontology, BTO_0005360)

Set type: cell line
Association: gene-cell line associations by mutation of gene in cell line
Measurement: gene mutation by data aggregation

Genes (347):
ABCA13, ABCC9, ABCD4, ACCSL, ADAM29, ADAMTS3, ADAMTS9, ADGRG2, AHNAK2, ALDH3A1, ALDH8A1, AMZ1, ANGPTL3, ANK2, ANKIB1, ANKRD12, ANXA10, AOX1, AP2M1, APBA2, APOBEC4, APOD, AQP7, ARHGAP23, ARHGAP31,
ASPG, ATP1A4, ATP8B3, BBX, C9, CABS1, CACNA2D1, CAD, CADPS2, CALCRL, CAMK2A, CAMK2B, CASP8AP2, CAST, CBY2, CCDC116, CCDC144A, CCDC24, CCDC33, CCDC39, CCDC57, CCM2, CCZ1, CD276, CDC42BPA,
CDCP1, CDH9, CDK5RAP2, CELSR2, CENPK, CERS4, CFAP57, CHD2, CHRNE, CIP2A, CKAP4, CLCN2, CLEC4A, CMYA5, CNTLN, CNTNAP4, COL11A1, COL12A1, COL4A4, COL7A1, CRAMP1, CTDSPL, CTSK, CWC22, CYP21A2,
CYP2R1, DCHS1, DDB1, DECR1, DENND3, DGAT2L6, DGCR6, DIAPH2, DNAH5, DNM2, EBF1, ECT2L, EFS, EPHA3, ERBB4, ERBIN, ESCO2, EYS, FABP2, FAM153B, FAM171B, FAM47C, FANCD2, FAT2, FAT4,
FBXL3, FES, FEZ2, FHIP1B, FKTN, FLG, FMNL3, FOXI1, FOXJ1, FOXO6, FZD3, GAA, GALM, GCNT7, GFM1, GGTLC1, GJB2, GLP1R, GMCL1, GNA14, GNAS, GOLGA6C, GOT1, GPAA1, GPR17,
GPR39, GRXCR1, H3C1, HBS1L, HEMK1, HEPH, HIF3A, HIGD1B, HIVEP2, HOXC8, HRH2, HSPG2, HSPH1, HTR3A, HTR3B, HUWE1, HYAL2, IFT20, IGDCC4, IGHMBP2, IL12RB1, IL17REL, ING2, IPPK, ITGA11,
JCAD, KALRN, KCNMA1, KEAP1, KIAA1671, KIF18B, KIF26A, KRT1, KRT18, KRT71, L3MBTL4, LAMC1, LIPI, LMTK1, LRIG3, LRRC4C, LRRC7, LRRC75A, LYST, MAB21L1, MAFB, MAGI1, MAP1B, MAP3K11, MAP3K5,
MARCHF10, MAS1L, MATN2, MATR3, MBLAC2, MBNL3, MCC, MELTF, MFAP5, MGA, MMP20, MORC3, MRC2, MRPL30, MUC4, MUC5AC, MUC5B, MVK, MYH13, MYH14, MYH4, MYLK, MYO16, MYO9B, NAPRT,
NAV1, NCAPH, NCR3LG1, NELFE, NFATC3, NFATC4, NID1, NLE1, NME4, NOD2, NOTCH1, NR3C2, NRSN1, NUSAP1, NUTM2F, OBSCN, OR51I2, OR5B21, OR5V1, OSGEPL1, OTOG, PARD3B, PCDH8, PCDHB5, PCK1,
PEX11G, PFKFB2, PGM1, PIK3CD, PLCB1, PLS1, PLXNB3, PLXND1, PMS2P3, POLR1A, PPP1R12C, PRDX6, PRKDC, PRMT8, PSAP, PSKH1, RAB13, RAET1E, RBFA, RBMS1, RBP5, RCCD1, RFC2, RNASE4, RNF19A,
RNGTT, ROBO2, ROBO4, RPS4X, RYR2, RYR3, SALL2, SAMD4A, SASH3, SBF2, SCAPER, SCUBE2, SDHA, SELP, SEMA3E, SEMA6C, SEMG2, SENP7, SERPINB8, SERPINC1, SETD2, SEZ6, SEZ6L, SH3PXD2B, SHOC2,
SIGLEC10, SIGLEC12, SLC17A9, SLC7A10, SLC7A14, SLC9D1, SLCO6A1, SLITRK2, SMG7, SMURF2, SOAT2, SOWAHB, SPATA13, SPATA31D1, SPATA31D4, SPDL1, SPEN, SPTBN5, SREBF1, SRRM4, SRRT, STAB1, STK39, STX17, SVEP1,
TAF1L, TANK, TAPT1, TAS2R31, TDRD12, TF, TGIF1, TGM6, THOC5, THOP1, TIMELESS, TMC2, TMC3, TMOD3, TNFRSF11A, TNS1, TONSL, TRIM10, TRIM23, TRIM46, TRIM9, TRMT2A, TTC6, TTN, TXLNB,
TXNDC11, USP24, WASF3, WDFY4, WDR27, WEE1, WNK1, WNT16, XIRP2, YES1, ZBBX, ZFHX4, ZFP3, ZMAT1, ZNF100, ZNF155, ZNF28, ZNF418, ZNF491, ZNF569, ZNF736, ZNFX1
